SLC16A7 (Homo sapiens): relations recorded in curated interaction databases

SLC16A7 interacts with ACSL5 (IntAct/BioGRID) [PMID 32296183]; CD81 (IntAct) [PMID 32900848]; CDC42 (BioGRID) [PMID 31871319]; CDIPT (IntAct/BioGRID) [PMID 32296183]; COMT (IntAct/BioGRID) [PMID 32296183]; CPEB1 (IntAct/BioGRID) [PMID 21988832]; FXYD6 (IntAct/BioGRID) [PMID 32296183]; GPR25 (IntAct/BioGRID) [PMID 32296183]; HMOX1 (IntAct/BioGRID) [PMID 32296183]; IFITM3 (IntAct/BioGRID) [PMID 32296183]; KTN1 (IntAct/BioGRID) [PMID 30021884]; LEMD1 (IntAct/BioGRID) [PMID 32296183]; RAC1 (BioGRID) [PMID 31871319]; RAC2 (BioGRID) [PMID 31871319]; RAC3 (BioGRID) [PMID 31871319]; RHOA (BioGRID) [PMID 31871319]; RHOB (BioGRID) [PMID 31871319]; RHOC (BioGRID) [PMID 31871319]; RHOD (BioGRID) [PMID 31871319]; RHOF (BioGRID) [PMID 31871319]; RHOG (BioGRID) [PMID 31871319]; RHOH (BioGRID) [PMID 31871319]; RHOJ (BioGRID) [PMID 31871319]; SCRIB (IntAct) [PMID 29144123, 30126976]; SFXN1 (IntAct/BioGRID) [PMID 32296183].
SLC16A7 interacts with SMAGP (IntAct/BioGRID) [PMID 32296183]; SNTA1 (IntAct/BioGRID) [PMID 15123239, 29144123, 30126976]; SNTB1 (IntAct) [PMID 29144123, 30126976]; STING1 (IntAct) [PMID 29251827]; TIMM23 (IntAct/BioGRID) [PMID 32296183]; VAPA (IntAct/BioGRID) [PMID 32296183]; VTI1B (IntAct/BioGRID) [PMID 32296183].